# Warburg Effect

Organism: Mus musculus
Source: PathWhiz, Enrichment Map gene sets
Note: members projected from human orthologs

Genes (35):
Aco1 Aco2 Cs Dhtkd1 Dlat Dld Dlst Eno1b Fh1 G6pdx Gls Glud1 Gpi1 Hk2 Idh1 Idh3a Idh3b Mdh1 Mpc1 Pdhb Pfkl Pgam2 Pgk1 Pklr Pkm
Rpia Sdha Sdhb Sdhc Sdhd Slc16a1 Slc1a3 Suclg1 Taldo1 Tkt

Identifier: PW088382
